# ectodermal dysplasia 10B

Organism: Rattus norvegicus
Source: Alliance of Genome Resources disease annotations
Evidence codes: IEA electronic annotation

A hypohidrotic ectodermal dysplasia that has material basis in homozygous or compound heterozygous mutation in the EDAR gene on chromosome 2q13.

Associated genes (1):
- Edar (ectodysplasin-A receptor): implicated via orthology, IEA based on EDAR (Hsa)

Identifier: DOID:0111665
Synonyms: AUTOSOMAL RECESSIVE HYPOHIDROTIC ECTODERMAL DYSPLASIA SYNDROME; ECTD10B; ectodermal dysplasia 10B, hypohidrotic/hair/nail type, autosomal recessive; ECTODERMAL DYSPLASIA 10B, HYPOHIDROTIC/HAIR/TOOTH TYPE, AUTOSOMAL RECESSIVE; EDA
Parent terms: is a autosomal recessive disease; is a hypohidrotic ectodermal dysplasia
